nuclear export
Aspergillus nidulans FGSC A4, Gene Ontology annotations

The directed movement of substances out of the nucleus.

Identifier: GO:0051168
Synonyms: export from nucleus; nucleus export; substance nuclear export
Parent terms: is a nucleocytoplasmic transport
Child terms with annotated genes: ribosomal subunit export from nucleus (22); RNA export from nucleus (38); protein export from nucleus (9)
Aspect: biological process
Evidence codes: IBA biological aspect of ancestor; IEA electronic annotation

Genes annotated directly (4):
- ANIA_00084 (Ran GTPase-binding protein YRB1): involved in, IBA
- ANIA_04862 (GTPase-activating protein RNA1): involved in, IBA
- ANIA_06734 (nuclear import receptor MTR10): involved in, IEA
- ANIA_07731 (protein kapN): involved in, IEA

Further genes annotated to more specific terms (58):
dbp5, ANIA_02086, hulA, ANIA_09109, ANIA_03413, ANIA_02210, sonA, ANIA_02263, ANIA_05789, los1, spt6, iws1, ANIA_05717, ANIA_05482, ANIA_04087, ANIA_04499, ANIA_07726, ANIA_01157, ANIA_00844, ANIA_06738, ANIA_03012, ANIA_01666, ANIA_10754, ANIA_02262, ANIA_06507,
ANIA_01326, ANIA_01190, ANIA_02737, ANIA_07013, ANIA_03651, ANIA_07143, ANIA_00843, ANIA_09509, ANIA_02226, ANIA_06902, ANIA_10112, tif6, ANIA_06143, ANIA_06651, ANIA_04293, ANIA_01238, ANIA_05499, ANIA_03864, ANIA_06915, ANIA_09398, ANIA_06142, nop9, ANIA_01401, ANIA_01215, ANIA_01245,
ANIA_01711, ANIA_05865, sub2, ANIA_06912, nic96, ANIA_06175, ANIA_06591, ANIA_05627
